Organism: Homo sapiens
Source: KEA3, GTEx.coexp library
Content: genes co-expressed with the kinase across GTEx samples

Co-expressed genes (300):
DUOXA1, EML2, RAB25, TFAP2A, EDARADD, SDR42E1, OR7E91P, C2CD4D, VWA2, PLXNB1, GRHL1, CLCA2, RIPK4, NOXA1, DOCK1, MYO5B, PLLP, PKP1, MCUR1, MAP3K13, CMTM4, INAVA, CDH1, LRP4, SH2D3A,
NDFIP2, OSBPL2, CBLC, C6orf132, HES2, COQ4, ALDH3B2, TACSTD2, SLC18B1, TMEM254, STAP2, SERPINB5, SPPL3, GIPC1, CXADR, VANGL2, ELOVL7, EZR, CRB3, ZNF385A, CDCP1, EPN3, ESRP1, ERBB3, IGSF3,
FERMT1, KLK11, TMC4, PLPP2, CLCN3, MBOAT2, LINC01315, AFDN-DT, RAB11A, FGFR3, VAMP8, ALDH7A1, LLGL2, SPINT1-AS1, TSTD1, EPHB3, ADGRG1, SEMA4B, DCAKD, C1orf116, SACK1F, SLC44A3, KRTCAP3, IL20RA, APH1A,
RAB14, NCCRP1, MYO6, MUC15, MARVELD2, TMEM184A, SGPP2, EPHX3, TTC22, WDR45B, CA13, ZNF750, PKP3, EPS8L2, SOX21, CARD14, HRAS, ABHD17C, DGCR2, STON2, ARHGEF19, CTNND1, GRHL2, LARGE2, SOX21-AS1,
ALS2CL, ESRP2, OCLN, RASAL1, RECQL5, C19orf33, GSTO2, MAPK13, PAK6, LSR, LAD1, FGFR2, CERS3, CBR1, HIP1R, GOLGA2P7, TECR, C1orf210, BICDL2, KRT15, CAMSAP3, PARD6G, SCRIB, IRF6, ENSA,
GRAMD1C, PROM2, RASSF10, RAC1, NHSL3, SCNN1A, PAK4, LYPD3, AP1B1, PRSS16, ARHGEF16, MINK1, CERS4, GLTP, CD164L2, MIR205HG, SACK1G, RASEF, CELSR1, SH3YL1, EVPL, SDC1, SH3BGRL2, PDCD4, OVOL2,
PHLPP1, PGAP2, NIPAL2, MIR200CHG, RGS12, GTF3C1, AGRN, EEIG1, SACK1H, ABHD12, MAP7, CAPN1, KDF1, CA12, TMEM238, NEBL-AS1, MARK2, CC2D1A, IQANK1, TMEM79, STX19, BAIAP2L1, CEP170B, RELCH, SLC6A9,
DSC3, CBR3-AS1, PTK6, BMP7, NECTIN1, BAIAP2, SELENOI, FRMD4B, TMTC2, CLDN4, ERBB2, LRP11, LY6D, SDCBP2, GJB5, CHMP4C, TGFA, SIPA1L3, FAM135A, ARAP2, GGT6, UBL3, PHGDH, ACVR1B, WNT7B,
PGAP3, KRT5, TLCD1, JUP, GSTP1, VAV3, GPR87, LINC00511, RBBP8NL, EPHA1, AP1M2, LRATD2, SPINT2, TMED3, TFAP2C, CAPNS2, SOX15, TP53AIP1, DLG1, PAPSS1, SACK1B, RDH13, DAPL1, RHBDL2, EHF,
BARX2, SLC11A2, SLC27A4, KLF5, NIPAL1, LRATD1, SACK1C, RAPGEFL1, PERP, SHROOM2, OR2A7, ST14, SULT2B1, ERMP1, SH3GLB2, SPINT1, RNF43, PLEKHN1, PGLYRP3, MFSD6, NECTIN4, CDC42BPG, PITPNA, SAPCD2, TMEM9B,
LAMB3, PLD2, BBOX1, F11R, PTPRF, PRRG2, EYA2, CCDC120, SEPTIN8, ARHGEF35, GPR143, LRRC1, EPS8L1, SLC22A23, GRB7, SCAMP4, MYO10, ARHGAP32, TP63, TFCP2L1, RHOV, EPN2, GJB6, PPFIBP2, ARHGEF5,
TPD52, ATP13A5, CWH43, TMEM134, ATP13A4, PRSS8, RAB27B, WWC1, MAL2, CDS1, SFN, ELMO3, DEGS2, CELSR2, SGPL1, ARHGEF4, ELOVL1, ABTB3, BNIPL, SOX9, TRIM29, GALNT3, GRHL3, ZBTB7C, KIF13B

Kinase: DDR1 (discoidin domain receptor tyrosine kinase 1)
